# COPII vesicle coat

Organism: Mus musculus
Source: Gene Ontology annotations
Aspect: cellular component
Evidence codes: IBA biological aspect of ancestor; IDA direct assay; IEA electronic annotation; ISO sequence orthology; ISS sequence or structural similarity

One of two multimeric complexes that forms a membrane vesicle coat. COPII is best characterized in S. cerevisiae, where the subunits are called Sar1p, Sec13p, Sec31p, Sec23p, and Sec24p. Vesicles with COPII coats are found associated with endoplasmic reticulum (ER) membranes at steady state.

Genes annotated directly (15):
- Cideb (cell death-inducing DNA fragmentation factor, alpha subunit-like effector B): is active in, IDA PMID:23297397 | part of, IDA PMID:30858281
- Klhl12 (kelch-like 12): part of, ISS; IEA; ISO
- Pdcd6 (programmed cell death 6): part of, ISS; IEA; ISO
- Pef1 (penta-EF hand domain containing 1): part of, ISS; IEA; ISO
- Sar1a (secretion associated Ras related GTPase 1A): is active in, ISS; ISO | part of, IBA; ISO
- Sar1b (secretion associated Ras related GTPase 1B): is active in, ISS; IEA; ISO | part of, IBA
- Sec13 (SEC13 homolog, nuclear pore and COPII coat complex component): part of, IBA; IEA; ISO
- Sec23a (SEC23 homolog A, COPII coat complex component): part of, IEA; ISS; IBA; ISO
- Sec23b (SEC23 homolog B, COPII coat complex component): part of, IEA; IBA
- Sec24a (SEC24 homolog A, COPII coat complex component): part of, IEA; ISS; IBA; ISO
- Sec24b (SEC24 homolog B, COPII coat complex component): part of, IDA PMID:19966784; IEA; ISO
- Sec24c (SEC24 homolog C, COPII coat complex component): part of, IEA; ISS; IBA; ISO
- Sec24d (SEC24 homolog D, COPII coat complex component): part of, IEA; ISO
- Sec31a (SEC31 homolog A, COPII coat complex component): part of, ISS; IBA; IEA; ISO
- Sec31b (SEC31 homolog B, COPII coat complex component): part of, IBA

Identifier: GO:0030127
Parent terms: is a vesicle coat; part of ER to Golgi transport vesicle membrane
